Organism: Homo sapiens
Source: Harmonizome dataset HMDB Metabolites of Enzymes
Set type: metabolite
Association: protein-metabolite associations by manual literature curation
Measurement: association by literature curation

Genes (77):
- ABCB4 (ATP binding cassette subfamily B member 4)
- APOA5 (apolipoprotein A5)
- ARFGAP1 (ARF GTPase activating protein 1)
- ATP10A (ATPase phospholipid transporting 10A (putative))
- ATP10B (ATPase phospholipid transporting 10B (putative))
- ATP10D (ATPase phospholipid transporting 10D (putative))
- ATP11A (ATPase phospholipid transporting 11A)
- ATP11B (ATPase phospholipid transporting 11B (putative))
- ATP11C (ATPase phospholipid transporting 11C (ATP11C blood group))
- ATP8A1 (ATPase phospholipid transporting 8A1)
- ATP8A2 (ATPase phospholipid transporting 8A2)
- ATP8B1 (ATPase phospholipid transporting 8B1)
- ATP8B2 (ATPase phospholipid transporting 8B2)
- ATP8B3 (ATPase phospholipid transporting 8B3)
- ATP8B4 (ATPase phospholipid transporting 8B4 (putative))
- ATP9A (ATPase phospholipid transporting 9A)
- BDH1 (3-hydroxybutyrate dehydrogenase 1)
- CEPT1 (choline/ethanolamine phosphotransferase 1)
- CHKA (choline kinase alpha)
- CHPT1 (choline phosphotransferase 1)
- CLC (Charcot-Leyden crystal galectin)
- LCAT (lecithin-cholesterol acyltransferase)
- LPCAT1 (lysophosphatidylcholine acyltransferase 1)
- LPCAT2 (lysophosphatidylcholine acyltransferase 2)
- LPCAT3 (lysophosphatidylcholine acyltransferase 3)
- LRAT (lecithin retinol acyltransferase)
- LYPLA1 (lysophospholipase 1)
- LYPLA2 (lysophospholipase 2)
- MOGAT2 (monoacylglycerol O-acyltransferase 2)
- PCTP (phosphatidylcholine transfer protein)
- PCYT1A (phosphate cytidylyltransferase 1A, choline)
- PCYT1B (phosphate cytidylyltransferase 1B, choline)
- PEBP1 (phosphatidylethanolamine binding protein 1)
- PEBP4 (phosphatidylethanolamine binding protein 4)
- PEMT (phosphatidylethanolamine N-methyltransferase)
- PITPNA (phosphatidylinositol transfer protein alpha)
- PITPNB (phosphatidylinositol transfer protein beta)
- PITPNM1 (phosphatidylinositol transfer protein membrane associated 1)
- PITPNM2 (phosphatidylinositol transfer protein membrane associated 2)
- PITPNM3 (PITPNM family member 3)
- PLA2G10 (phospholipase A2 group X)
- PLA2G12A (phospholipase A2 group XIIA)
- PLA2G12B (phospholipase A2 group XIIB)
- PLA2G15 (phospholipase A2 group XV)
- PLA2G1B (phospholipase A2 group IB)
- PLA2G2A (phospholipase A2 group IIA)
- PLA2G2C (phospholipase A2 group IIC)
- PLA2G2D (phospholipase A2 group IID)
- PLA2G2E (phospholipase A2 group IIE)
- PLA2G2F (phospholipase A2 group IIF)
- PLA2G3 (phospholipase A2 group III)
- PLA2G4A (phospholipase A2 group IVA)
- PLA2G4B (phospholipase A2 group IVB)
- PLA2G4C (phospholipase A2 group IVC)
- PLA2G4D (phospholipase A2 group IVD)
- PLA2G4E (phospholipase A2 group IVE)
- PLA2G4F (phospholipase A2 group IVF)
- PLA2G5 (phospholipase A2 group V)
- PLA2G6 (phospholipase A2 group VI)
- PLB1 (phospholipase B1)
- PLCD3 (phospholipase C delta 3)
- PLD1 (phospholipase D1)
- PLD2 (phospholipase D2)
- PLD3 (phospholipase D family member 3)
- PLD4 (phospholipase D family member 4)
- PLD6 (phospholipase D family member 6)
- PLSCR1 (phospholipid scramblase 1)
- PLSCR2 (phospholipid scramblase 2)
- PLSCR3 (phospholipid scramblase 3)
- PLSCR4 (phospholipid scramblase 4)
- PLSCR5 (phospholipid scramblase family member 5)
- PLTP (phospholipid transfer protein)
- PNPLA6 (patatin like domain 6, lysophospholipase)
- PTDSS1 (phosphatidylserine synthase 1)
- SCGB1A1 (secretoglobin family 1A member 1)
- SGMS1 (sphingomyelin synthase 1)
- SGMS2 (sphingomyelin synthase 2)

Gene set: PC(20:0/20:4(5Z,8Z,11Z,14Z))
Link: http://www.hmdb.ca/metabolites/HMDB08279
